GO term: L-serine:pyruvate transaminase activity
Species: Gallus gallus
Database: Gene Ontology annotations
Description: Catalysis of the reaction: L-serine + pyruvate = 3-hydroxypyruvate + L-alanine.
Identifier: GO:0004760
Synonyms: L-serine-pyruvate transaminase activity; serine-pyruvate aminotransferase activity
Parent terms: is a L-alanine:oxo-acid transaminase activity
Aspect: molecular function
Evidence codes: IBA biological aspect of ancestor; IEA electronic annotation

Genes annotated directly (1):
- AGXT (alanine-glyoxylate aminotransferase): enables, IEA; IBA
